Disease: developmental and epileptic encephalopathy 101
Species: Homo sapiens
Database: Rat Genome Database disease ontology annotations
Description: A developmental and epileptic encephalopathy characterized by early infantile epileptic encephalopathy and severe global developmental delay that has material basis in homozygous mutation in the GRIN1 gene on chromosome 9q34.
Identifier: DOID:0070387
Synonyms: DEE101; early infantile epileptic encephalopathy 101
Parent terms: is a autosomal recessive disease; is a developmental and epileptic encephalopathy
Evidence codes: IAGP association of genotype and phenotype

Genes annotated directly (1):
- GRIN1 (glutamate ionotropic receptor NMDA type subunit 1): IAGP from ClinVar; IAGP from OMIM; IAGP from ClinVar PMID:25741868
